# HDA1 complex

Organism: Aspergillus nidulans FGSC A4
Source: Gene Ontology annotations
Aspect: cellular component
Evidence codes: IEA electronic annotation

A tetrameric histone deacetylase complex that contains a Class II deacetylase catalytic subunit. In S. cerevisiae it is composed of two Hda1p subunits along with Hda2p and Hda3p.

Genes annotated directly (2):
- ANIA_08208 (uncharacterized protein): part of, IEA
- hdaA (histone deacetylase HDA1): part of, IEA

Identifier: GO:0070823
Parent terms: is a histone deacetylase complex; part of chromatin
